Organism: Mus musculus
Source: MSigDB 2026.2.Mm, Mammalian Phenotype Ontology

Members (9):
- Agpat1 (1-acylglycerol-3-phosphate O-acyltransferase 1)
- Amh (anti-Mullerian hormone)
- Eef2k (eukaryotic elongation factor-2 kinase)
- Esr1 (estrogen receptor 1 (alpha))
- Gnrhr (gonadotropin releasing hormone receptor)
- Gpr149 (G protein-coupled receptor 149)
- Prkaa1 (protein kinase, AMP-activated, alpha 1 catalytic subunit)
- Tgfbr3l (transforming growth factor, beta receptor III-like)
- Tiparp (TCDD-inducible poly(ADP-ribose) polymerase)

Gene list: MP_INCREASED_TERTIARY_OVARIAN_FOLLICLE_NUMBER
greater than normal numbers of the ovarian follicle in which the primary oocyte attains its full size and is surrounded by an extracellular glycoprotein layer (zona pellucida) that separates it from a peripheral layer of follicular cells permeated by one or more fluid-filled antra; the primary oocyte occupies the cumulus oophorus while the theca of the follicle develops into internal and external layers
Exact source: MP:0011128
